GO term: G-protein alpha-subunit binding
Species: Sus scrofa
Database: Gene Ontology annotations
Description: Binding to a G-protein alpha subunit. The alpha subunit binds a guanine nucleotide.
Identifier: GO:0001965
Synonyms: G-alpha protein subunit binding
Parent terms: is a protein binding
Aspect: molecular function
Evidence codes: IBA biological aspect of ancestor; IEA electronic annotation; ISS sequence or structural similarity

Genes annotated directly (10):
- ADGRV1 (adhesion G protein-coupled receptor V1): enables, IBA
- F2R (coagulation factor II thrombin receptor): enables, ISS; IEA
- F2RL1 (F2R like trypsin receptor 1): enables, ISS; IEA
- GPSM1 (G protein signaling modulator 1): enables, IBA
- GPSM2 (G protein signaling modulator 2): enables, IBA; IEA
- OPRM1 (opioid receptor mu 1): enables, ISS; IBA
- PLCD4 (phospholipase C delta 4): enables, ISS
- RGS22 (regulator of G protein signaling 22): enables, IEA; IBA
- RIC8A (RIC8 guanine nucleotide exchange factor A): enables, IBA; IEA
- RIC8B (RIC8 guanine nucleotide exchange factor B): enables, IBA; IEA

Genes annotated directly: enables, IEA (11):
SASH1, RGS1, RGS2, HTR2B, RGS14, CCDC88C, NPY2R, RGS10, GAS2L2, CCDC88A, DRD1
